Organism: Homo sapiens
Source: ChIP-Atlas target genes
Method: ChIP-seq peaks within 1 kb of the transcription start site, averaged over public experiments; at most 1,000 genes are listed

Genes ranked by mean peak score (348):
NPAS4, XKR7, IQSEC3, MTRNR2L2, MTRNR2L8, HTR5A, CELSR3, L1CAM, SCRT1, GLRA1, CPLX2, EPHA10, RAB37, BARHL1, RANBP3, MAPK8IP2, CHGB, GRM1, SNAP25, ANK1, SST, PDE1C, EIF4A3, PCNA, NTSR2,
DNAJC6, KDM3A, MMP24, KCNK12, H4C12, UNC80, SRSF2, MFSD11, MARCHF4, ZFYVE27, TMEM181, MFF, DTD2, SCRT2, CDCA7, SRSF6, PTPRN, PIK3R3, LHFPL5, NME1-NME2, NME1, H4C11, GCFC2, OGDHL, GTF3C3,
HEATR5A, CYB5R4, SLC7A6OS, PRMT7, VWC2L, DHDDS, LEMD3, VGF, THUMPD1, TUBGCP3, NOL7, USP14, CHRM4, PET117, KAT14, RNF130, BRMS1L, STX16, WDR36, RSPH3, PRMT5, ARL6IP1, SAYSD1, ANKRD36C, CHRNB2,
MRPL53, PMS2, OPRM1, AIMP2, HECTD1, PGBD5, RABGGTA, NDUFAF5, ESF1, VRK2, TINF2, HMGA1, CCNL1, REX1BD, MAT2A, CEP295, LDAH, CCDC88C, INTS12, GSTCD, EPM2A, HDAC4, XKR4, RSL1D1, MRPL3,
NPPB, CDC16, TSEN15, MRPL17, GOPC, CHGA, CCDC92B, DYNLT2, ERMARD, SNRPB, EVI5, RFC1, PYURF, PIGY, LOC389831, HERC3, SEZ6, PRPF19, BCL7B, SLC12A5, HPCA, HS3ST2, FUS, CWC25, SNX5,
MGME1, NBPF1, AATF, FAM177A1, RMND5A, HEMK2, DNAJC11, SRSF7, FAAH, TBC1D13, CDIP1, SNRPB2, SNF8, H2BC17, H2AC17, ZNFX1, FAM227B, DTWD1, TRIM44, PPA2, SRRM3, FLRT3, PTP4A2, RPS7, RRP1B,
PRKDC, ODC1, MNAT1, MCM4, LCLAT1, HSF2BP, TRDMT1, HNRNPH1, LRRC59, CPNE4, AMACR, MRPL21, IGHMBP2, ID2, HES6, PIGF, CRIPT, TM9SF1, NANP, MRPS30, RAD54L2, PLEKHM3, TRA2A, SPTSSA, MED31,
CFDP1, CCDC59, C17orf100, DDX1, DCP1A, PSMD7, FRA10AC1, CCNC, BCL7C, MED23, MCOLN1, ANKEF1, ZC3H7A, KRI1, COPS8, ATIC, SERPINB1, NUCLEOLIN, FBXO33, NUP107, HSPE1-MOB4, HSPE1, HSPD1, TBC1D19, TATDN3,
RPS13, NSL1, ADK, SIRT4, ZNF875, SLC35F5, PMS1, ORMDL1, ERLIN1, C14orf119, ACIN1, TMEM230, NOC3L, IPO4, FANCD2, CLCN7, ABCF1, OSBPL8, MTF2, MMADHC, MEMO1, ANKAR, SLC44A1, PCNX4, NDUFS7,
E2F6, COG6, ATP5IF1, ZNF195, DCLRE1C, CITED2, DPY19L4, TOB2, TANK, SLBP, RANBP2, NPRL2, CYB561D2, KATNA1, EAPP, USP4, SULT6B1, R3HDM2, NXF1, MAPK8, CEBPZOS, SLC25A3, PGBD2, MRPL39, DCUN1D5,
C10orf88, ZNF292, PNN, CMTR2, CCT2, DIABLO, TEFM, SARAF, ACAD9, MPHOSPH10, MCEE, HMGCS1, DDX18, PSMD3, TCFL5, CEP68, CCT8, ALG1, VARS2, PNPT1, MAP1LC3B, FBXO31, DIS3L2, BZW2, ANKMY2,
JPT1, HAPSTR1, LRCH3, ARHGAP5, ZCCHC7, WDR43, PGCKA1, MAN1A1, IDH3B, H2BC4, H2AC6, COMMD9, SNTA1, NDUFS3, KBTBD4, ANKRD36, MVK, TMEM106B, RPS4X, MOB4, DHRS4L1, ZNF473, VRK3, TBC1D32, RNF145,
FERMT1, ZNF23, SLC25A21, SVOP, RPS15A, PM20D2, MORN2, DHX57, CRNKL1, CFAP61, CENPW, ARFGAP3, MRS2, PEX3, H4C15, H4C14, FAM120B, CLGN, BBS7, ADAT2, SEH1L, ENO1, TASOR, RBM28, NSUN5,
MTFR2, QTMAN, XYLB, SRPK1, MOCS3, HBS1L, DPM1, THOC3, ZCCHC9, TSFM, MRPS23, ZNF391, EBAG9, RBM8A, NHEJ1, CCDC174, C6orf89, ZDHHC21, TTC9C, HNRNPUL2, PRKAR1A, TMX4, CDK5RAP1

Factor: PREB (prolactin regulatory element binding)
